Cell type: sclerenchyma cell, leaf
Species: Oryza sativa
Database: Plant Cell Marker DataBase
Plant Ontology: PO:0000077
Tissue: leaf

Markers, experimental evidence (1):
- LOC_Os10g40960: PMID 22329407
